Organism: Xenopus laevis
Source: Gene Ontology annotations
Aspect: cellular component
Evidence codes: IDA direct assay; ISS sequence or structural similarity

Genes annotated directly (2):
- exd1.L (exonuclease 3'-5' domain containing 1 L homeolog): located in, ISS
- pgat.L (Primordial germ cell-associated transcript protein L homeolog): located in, IDA PMID:11784096

Further genes annotated to more specific terms (2):
- ddx4.L (DEAD-box helicase 4 L homeolog)
- tdrd5.L (tudor domain containing 5 L homeolog)

GO term: P granule
A small cytoplasmic, non-membranous RNA/protein complex aggregate in the primordial germ cells of many higher eukaryotes.
Identifier: GO:0043186
Parent terms: is a cytoplasmic ribonucleoprotein granule; part of germ plasm
Child terms with annotated genes: pi-body (2); piP-body (1)
